Gene list: striated muscle cell proliferation
Species: Homo sapiens
Database: Harmonizome dataset GO Biological Process Annotations
Description: The multiplication or reproduction of striated muscle cells, resulting in the expansion of a cell population. Striated muscles contain fibers that are divided by transverse bands into striations, and cardiac and skeletal muscle are types of striated muscle. (Gene Ontology, GO_0014855)
Link: http://amigo.geneontology.org/amigo/term/GO:0014855
Set type: biological process
Association: gene-biological process associations from curated gene annotations
Measurement: association by literature curation

Genes (15):
- BMP10 (bone morphogenetic protein 10)
- DIPK2A (divergent protein kinase domain 2A)
- FOXC1 (forkhead box C1)
- FOXC2 (forkhead box C2)
- MEGF10 (multiple EGF like domains 10)
- NDRG4 (NDRG family member 4)
- NKX2-5 (NK2 homeobox 5)
- NOTCH1 (notch receptor 1)
- PRKAR1A (protein kinase cAMP-dependent type I regulatory subunit alpha)
- RXRB (retinoid X receptor beta)
- SMAD1 (SMAD family member 1)
- TENM4 (teneurin transmembrane protein 4)
- TGFB2 (transforming growth factor beta 2)
- TGFBR3 (transforming growth factor beta receptor 3)
- TK1 (thymidine kinase 1)
